Gene list: cytoplasmic translational initiation (GO:0002183)
Species: Danio rerio
Database: FishEnrichr library GO Biological Process GeneRIF Predicted zscore
Set type: genes predicted for the term from their co-expression with genes already linked to it

Genes (62):
ajuba, ak2, akt2, alcamb, aurkb, cad, cct2, cdk2, ddx27, ddx39ab, dkc1, dld, dtnba, ehd1b, eif3ha, ephb4b, fbl, fzd7a, gpc4, gspt1l, hars, hells, iars1, id1, inppl1a,
lamb1a, metap2b, mthfd1b, naca, nme2b.1, nolc1, nop10, nusap1, paics, panx1a, pcna, pes1, polr1c, prim1, prps1a, rpl22l1, rpl5a, rps19, ruvbl2, sae1, sec13, selenoh, slc16a1b, slc43a1a, smo,
smyd5, snu13b, ssrp1a, tp53, ttk, ube2ib, unc45b, utp25, wdr36, wls, yap1, ybx1
